Organism: Rattus norvegicus
Source: Gene Ontology annotations
Aspect: biological process
Evidence codes: IEA electronic annotation; ISO sequence orthology; ISS sequence or structural similarity

Genes annotated directly (3):
- Rhob (ras homolog family member B): involved in, ISS; IEA
- S1pr3 (sphingosine-1-phosphate receptor 3): involved in, ISO
- Vegfa (vascular endothelial growth factor A): involved in, ISO

GO term: negative regulation of establishment of endothelial barrier
Any process that stops, prevents or reduces the frequency, rate or extent of establishment of endothelial barrier.
Identifier: GO:1903141
Synonyms: down regulation of establishment of endothelial barrier; down-regulation of establishment of endothelial barrier; downregulation of establishment of endothelial barrier
Parent terms: is a negative regulation of endothelial cell development; is a regulation of establishment of endothelial barrier
Regulates: negatively regulates establishment of endothelial barrier
